Organism: Homo sapiens
Source: miEAA, GO Annotations indirect mature

microRNAs (137):
hsa-let-7a-3p, hsa-let-7a-5p, hsa-let-7b-3p, hsa-let-7b-5p, hsa-let-7c-5p, hsa-let-7d-5p, hsa-let-7e-5p, hsa-let-7f-1-3p, hsa-let-7f-5p, hsa-let-7g-5p, hsa-let-7i-5p, hsa-miR-1197, hsa-miR-1227-3p, hsa-miR-1233-5p, hsa-miR-124-3p, hsa-miR-1253, hsa-miR-1258, hsa-miR-1273h-5p, hsa-miR-1277-5p, hsa-miR-128-3p, hsa-miR-130b-3p, hsa-miR-148a-3p, hsa-miR-148b-3p, hsa-miR-149-3p, hsa-miR-149-5p,
hsa-miR-152-3p, hsa-miR-16-1-3p, hsa-miR-181a-5p, hsa-miR-18a-5p, hsa-miR-190a-3p, hsa-miR-214-3p, hsa-miR-216b-5p, hsa-miR-23a-3p, hsa-miR-24-3p, hsa-miR-2467-5p, hsa-miR-26a-5p, hsa-miR-26b-5p, hsa-miR-27a-3p, hsa-miR-29a-3p, hsa-miR-29c-3p, hsa-miR-300, hsa-miR-3065-5p, hsa-miR-30b-3p, hsa-miR-30c-1-3p, hsa-miR-30c-2-3p, hsa-miR-3117-3p, hsa-miR-3122, hsa-miR-3152-5p, hsa-miR-335-5p, hsa-miR-3611,
hsa-miR-3617-3p, hsa-miR-3619-5p, hsa-miR-3672, hsa-miR-3689a-3p, hsa-miR-3689b-3p, hsa-miR-3689c, hsa-miR-369-3p, hsa-miR-374a-5p, hsa-miR-374b-5p, hsa-miR-377-5p, hsa-miR-381-3p, hsa-miR-383-3p, hsa-miR-383-5p, hsa-miR-3913-5p, hsa-miR-3924, hsa-miR-3927-3p, hsa-miR-410-3p, hsa-miR-4284, hsa-miR-4291, hsa-miR-4451, hsa-miR-4458, hsa-miR-4500, hsa-miR-450a-1-3p, hsa-miR-455-3p, hsa-miR-4645-3p,
hsa-miR-4666a-3p, hsa-miR-4670-3p, hsa-miR-4693-3p, hsa-miR-4699-5p, hsa-miR-4728-5p, hsa-miR-4761-5p, hsa-miR-4764-5p, hsa-miR-4774-3p, hsa-miR-4775, hsa-miR-5011-5p, hsa-miR-505-3p, hsa-miR-515-5p, hsa-miR-518a-5p, hsa-miR-520g-3p, hsa-miR-520h, hsa-miR-526b-5p, hsa-miR-527, hsa-miR-545-5p, hsa-miR-548aw, hsa-miR-550b-2-5p, hsa-miR-5692b, hsa-miR-5692c, hsa-miR-574-5p, hsa-miR-580-3p, hsa-miR-590-3p,
hsa-miR-595, hsa-miR-6086, hsa-miR-625-5p, hsa-miR-6499-3p, hsa-miR-6510-5p, hsa-miR-6513-5p, hsa-miR-6516-5p, hsa-miR-656-3p, hsa-miR-665, hsa-miR-6757-5p, hsa-miR-6770-5p, hsa-miR-6778-5p, hsa-miR-6779-5p, hsa-miR-6780a-5p, hsa-miR-6785-5p, hsa-miR-6788-5p, hsa-miR-6799-5p, hsa-miR-6807-5p, hsa-miR-6818-5p, hsa-miR-6831-5p, hsa-miR-6840-3p, hsa-miR-6864-3p, hsa-miR-6867-5p, hsa-miR-6883-5p, hsa-miR-7-1-3p,
hsa-miR-7-2-3p, hsa-miR-7106-5p, hsa-miR-7159-5p, hsa-miR-761, hsa-miR-769-5p, hsa-miR-7977, hsa-miR-8055, hsa-miR-873-3p, hsa-miR-887-5p, hsa-miR-922, hsa-miR-98-3p, hsa-miR-98-5p

microRNA set: cellular response to molecule of bacterial origin (GO:0071219)
